C7 vertebral cartilage condensation
Mus musculus, Alliance of Genome Resources curated wild-type expression

Identifier: EMAPA:19350
Parent terms: is a cervical vertebral cartilage condensation
Aspect: anatomical structure

Genes expressed here (11):
- Hoxa4 (homeobox A4): (TS20, RNA in situ) PMID:2576648; (TS20, RNA in situ) PMID:8790382
- Hoxa5 (homeobox A5): (TS19, RNA in situ) PMID:8625838; (TS20, RNA in situ) PMID:1976088; 1 more
- Hoxb3 (homeobox B3): (TS19, RNA in situ) PMID:8625838
- Hoxb4 (homeobox B4): (TS19, RNA in situ) PMID:8625838
- Hoxb5 (homeobox B5): (TS19, RNA in situ) PMID:8625838
- Hoxb6 (homeobox B6): (TS19, RNA in situ) PMID:8625838; (TS19, RNA in situ) PMID:8104549
- Hoxb8 (homeobox B8): (TS19, RNA in situ) PMID:7556914; (TS19, RNA in situ) PMID:7915198
- Hoxc5 (homeobox C5): (TS19, RNA in situ) PMID:8625838; (TS20, RNA in situ) PMID:1976088
- Hoxc6 (homeobox C6): (TS20, RNA in situ) PMID:2458223
- Hoxd4 (homeobox D4): (TS19, RNA in situ) PMID:8625838; (TS20, RNA in situ) PMID:2898782
- Pax1 (paired box 1): (TS20, RNA in situ) PMID:8625838
